Organism: Sus scrofa
Source: Gene Ontology annotations
Aspect: biological process
Evidence codes: IEA electronic annotation

Genes annotated directly (1):
- AGER (advanced glycosylation end-product specific receptor): involved in, IEA

Further genes annotated to more specific terms (10):
A0A287B846, ATRX, CDC7, DBF4, DBF4B, E2F7, E2F8, ENDOG, INO80, SSBP1

GO term: positive regulation of DNA-templated DNA replication
Any process that activates or increases the frequency, rate or extent of DNA-templated DNA replication.
Identifier: GO:2000105
Synonyms: positive regulation of DNA-dependent DNA replication
Parent terms: is a positive regulation of DNA replication; is a regulation of DNA-templated DNA replication
Regulates: positively regulates DNA-templated DNA replication
Child terms with annotated genes: positive regulation of nuclear cell cycle DNA replication (6); positive regulation of DNA endoreduplication (2); positive regulation of mitochondrial DNA replication (2)
